# ZNF268 (zinc finger protein 268)

Organism: Homo sapiens
Source: ChEA3 tissue library, muscle
Content: genes co-expressed with the factor in samples of this tissue

Co-expressed genes (300):
C5AR2, SULT1C2, CEACAM22P, RP11-229P13.2, PEX26, ICE2, ZNF426, ZNF160, CCL16, ZNF283, ICA1L, RP11-9J18.1, ZNF774, ODAD1, ZBTB37, OSBPL10, SHPRH, SEC22A, TCF23, SLC60A2, ZNF557, ALDH8A1, ZNF546, ZFP14, ZNF382,
ZNF264, ZNF527, GTF2IRD2, AFG2A, ZNF430, BAZ2B, GPALPP1, ZNF506, ZNF780A, AGO3, SLC25A16, S1PR3, ZNF562, ZNF347, ZNF660, ZNF440, RP1-76C18.1, RPS6KA5, SMAD2, ATP6V0A2, APOC1P1, ZNF891, LRRC57, ZNF568, ZNF674,
RP11-15J10.8, ZNF791, TYW5, ZNF234, ALG9, TOR1AIP2, MCM9, INPP5B, EPHA3, KANSL1L, ARGFXP1, ZNF431, MLANA, GABPB2, ZNF765, ZNF225, CCDC150, RP11-111M22.2, ANGEL2, SNX29P2, THADA, AP3B2, ZNF793, RP11-1023L17.1, ZNF101,
PIK3C3, SLC35E3, CD160, ANKLE1, LRIG2, ZNF549, SANBR, ZNF470, ZNF383, ZNF26, CPT2, CTD-2026D20.3, PDE12, RP11-307A17.2, MGA, RP11-386I23.1, VPS13B, FMO5, RP11-124L9.2, TBCK, ZC3H12D, ZNF280D, C2orf81, ZNF44, HYKK,
SFXN2, SCAI, DLEU1, ZBTB25, ZNF8, SLC4A8, PRDM5, USP8, ZNF70, GPR37L1, MCF2L2, NOL9, CPLANE1, GK5, GPATCH2L, NAPG, ZNF200, LRRTM4, CRELD2, LAIR1, MBD5, ZNF493, TPRXL, MTO1, ALPK1,
RP11-454F8.2, SLC38A6, PDE6A, DPH6, RALGAPA1P1, FAM227A, CCDC144BP, BCL2L14, BMPR1A, PUS7L, MARCKSL1P2, SSTR2, ZNF814, MYO15A, MGAT4C, DNAH3, KIN, ZNF37A, PLPP2, EFCAB3, RP11-455G16.1, RP11-124L9.1, RNFT2, ZNF773, ZNF844,
AC000367.1, ACOT11, ZNF445, IKZF3, TMC2, CA5B, XIAP, TMEM236, TSPAN10, FBXL20, CATSPERG, SLC14A2, ZNF529, USP37, ZNF714, GDAP2, METTL8, KIAA0825, ZNF429, MYO9A, NOPCHAP1, PCDHGA6, RP11-58E21.1, PCDHGA8, RPAP2,
NCMAP, CTCFL, CTD-3006G17.2, LINS1, ATAD2B, MPLKIP, BIRC6, HCAR1, ERVW-1, ZNF675, TPH2, MDM4, ABCC9, SLC27A5, CCDC171, ZNF713, KRABD5, RP11-47I22.4, INTS6, HELB, HOOK3, CLN5, LRRC74B, HINFP, RP11-226E21.4,
VTI1A, OR7D2, ZNF717, ZNF490, CA5A, ZNF233, CEP97, GRM6, CCDC30, ZNF441, ALG11, P2RX5-TAX1BP3, POU5F2, SPN, TIGD1, OLA1P3, CENPC, FAM221A, BRWD1, ATP9B, RDH16, AC008072.1, NWD1, PLEKHD1, N4BP2L2,
ZNF621, HYCC2, ABRAXAS1, ARHGEF12, ZNF483, PDZD7, KIR3DX1, WDR7, IHO1, IL12RB1, SLFN12L, MAPKAPK5, ZNF500, CATSPER2, MSANTD1, SGK3, RAD51D, DISP2, RP1L1, C2orf92, RP11-551L14.4, SSBP2, LCLAT1, VPS13C, PLEKHG6,
DNAL1, ZNF766, WDR93, CACNA1A, ZBTB8B, GFI1B, CYP3A5, NPFFR1, SLC52A1, TPTE2P2, CCL22, ERBIN, ZNF556, BCLAF3, UGT1A1, AKR1B15, TRPM3, HLA-L, C4BPB, RAPGEF6, ZNF829, CEP128, ZNF573, CASP14, CCDC198,
KIF6, RP11-484L7.2, WFDC11, ZNF385D, SFT2D2, MAGI2, ZNF665, PPP5D1P, DNAI4, HOGA1, GLB1L3, ZNF250, AL023806.1, TEX9, SPATA6L, ZBTB3, SPEF2, ZKSCAN3, CTD-2554C21.2, ZNF559, ZNF780B, SH2D3A, ARSG, ZBTB8A, RP11-169L17.3
